GO0021987 cerebral cortex development
Rattus norvegicus, miEAA, miRWalk GO mature

microRNAs (2):
rno-miR-132-3p, rno-let-7d-5p
